Disease: Leukonychia
Species: Homo sapiens
Database: DisGeNET, all sources
UMLS: C0240182
Class: Finding

Score 0.1 to 0.3 (9):
- CAST (calpastatin)
- GJA1 (gap junction protein alpha 1)
- GJB2 (gap junction protein beta 2)
- KIF11 (kinesin family member 11)
- PEX1 (peroxisomal biogenesis factor 1)
- PEX6 (peroxisomal biogenesis factor 6)
- PLCD1 (phospholipase C delta 1)
- TRPS1 (transcriptional repressor GATA binding 1)
- KANK2 (KN motif and ankyrin repeat domains 2)
